Gene list: SATB1 mouse (SATB1)
Species: Mus musculus
Database: Enrichr library NURSA Human Endogenous Complexome
Set type: subunits of a protein complex or assembly
Resource: https://www.nursa.org/nursa/index.jsf

Genes (506):
Abcf1, Acta1, Actb, Actbl2, Actc1, Actl6a, Actn4, Actr2, Agr2, Agtpbp1, Ahcy, Ahnak, Aldoa, Alyref, Anxa1, Anxa2, Anxa3, Anxa5, Anxa6, Ap2b1, Ap3s1, Arcn1, Arf1, Arf4, Arf6,
Arfgap1, Arfgap2, Arfgap3, Arfip1, Arhgap19, Arhgap29, Arhgef10l, Arhgef2, Arl1, Arl8b, Arpc1b, Arpc4, Atg3, Bcap31, Bub3, Bysl, C10ORF116, C12ORF23, C14ORF166, C19ORF43, C6ORF134, Calm3, Calr, Cand1, Capn1,
Capns1, Caprin1, Capza1, Capza2, Capzb, Cbx3, Ccar1, Ccdc6, Cct2, Cct7, Cct8, Cdc42ep4, Cdc5l, Cdsn, Cenpm, Cfl1, Ckap5, Clasp1, Clasp2, Clic1, Clint1, Cltc, CLTCL1, Cnn2, Cnn3,
Cnot1, Cnot12, Cnot2, Cnot7, Cnot9, Copa, Copb2, Copz1, Coro1b, Cpsf6, Crbn, Crmp1, CROP, Cstb, Cttn, Cuta, Cyfip1, DCD, Ddb1, Ddx17, Ddx21, Ddx23, Ddx3x, Ddx3y, Ddx46,
Ddx5, Ddx52, Dek, Dhx9, Diaph3, Dido1, Dnaja1, Dnttip1, Dpysl2, Dsg1a, Ect2, Eef1a1, Eef1a2, EEF1B4, Eef1d, Eef1g, Eef2, Eftud2, Eif2s1, Eif4a2, Eif4a3, Eif4g1, Eif4h, Eif5b, Eif6,
Elavl1, Elob, Eloc, Eno1, Etf1, Exosc1, Exosc10, Exosc2, Exosc6, Ezr, Fen1, Fhl2, Fkbp15, Fkbp3, Fkbp4, Flii, Flna, Flnb, Flywch2, Fubp1, Fus, G3bp1, Gapdh, Gatad2b, Gdi2,
Golga4, Golga5, Got1, Gpi1, Grb10, Gsk3a, Gstm2, Gstm3, Gstp1, Gtf2i, Gtf3c3, H1f1, H2ac8, Hcfc1, Hdac1, Hdlbp, Hk1, Hltf, Hmga1, HMGB1L1, Hnrnpa0, Hnrnpa1, Hnrnpa2b1, Hnrnpa3, Hnrnpab,
Hnrnpd, Hnrnpdl, Hnrnpf, Hnrnpk, Hnrnpl, Hnrnpm, Hnrnpr, Hnrnpu, Hsd17b4, Hsp90aa1, Hsp90ab1, Hsp90b1, Hspa1b, Hspa1l, Hspa4, Hspa5, HSPA6, Hspa8, Hspa9, Hspb1, Hspe1, Ilf2, Ilf3, Rif1, Iqgap1,
Irak3, Jpt2, Khdrbs1, Khsrp, KIAA0020, KIAA1712, Kif23, Kif2c, Kifc1, Klhl11, Kpnb1, Lasp1, Ldha, Ldhb, Ldlrap1, Lgals1, Lig3, Lima1, Lmna, Lmo7, Lrrfip1, Lsm4, Mad1l1, Map1b, Mars1,
Matr3, Mdc1, Med21, Med4, Mgp, Mki67, Morc3, Mphosph6, Mprip, Msn, Mta1, Mta2, Mtrex, Mvp, Myh10, Myh14, Myh9, Myl12a, Myl6, Myl9, Myo1c, Myo5a, Myo6, Naca, Nat10,
Ncoa3, Nde1, Nfia, Nfic, Nherf1, Nhp2, Nme1, Nolc1, Nono, Npm1, Nucleolin, Nudt21, Numa1, Obscn, P4hb, Pa2g4, Parp1, Patl1, Pawr, Pbrm1, Pcbp1, Pcbp2, Pcmt1, Pcmtd1, Pcna,
Pdap1, Pdia3, Pdxdc1, Pebp1, Pfn1, Pgk1, Picalm, Pkm, Plin3, Pno1, Poldip3, Polr1a, Polr1g, Pop1, Ppia, PPIAL4A, Ppib, Ppil4, Ppp1cc, Ppp1r12a, Ppp1r12c, Ppp2ca, Prdx1, Prdx2, Prpf19,
Prpf40a, Prpf6, Prrc2a, Prrc2c, Psma7, Psmb1, Psmb2, Psmb3, Psmd2, Psmd3, Psme3, Ptbp1, Lars1, Puf60, Rab14, Rab18, Rab1b, Rab2a, Rab33b, Rab35, Rab5c, Racgap1, Rad23b, Rad50, Rai14,
Ran, Rars1, Raver1, Rbm10, Rbm15, Rbm17, Rbm25, Rbm39, Rbmxl1, Rfc2, Rfc3, Rfc4, Rfc5, RP11-631M21.2, Rpl10, Rpl11, Rpl13, Rpl14, Rpl18, RPL18P4, Rpl19, Rpl21, Rpl22, Rpl23a, Rpl24,
Rpl27, Rpl31, Rpl4, Rpl7, Rpl7a, Rplp0, Rplp1, Rplp2, Rprd1b, Rprd2, Rps13, Rps14, Rps16, Rps18, Rps19, Rps25, Rps27a, Rps28, Rps3, Rps4x, RPS4Y1, Rps6, Rps7, Rps8, Rpsa,
Rrbp1, Rrm2, Rrp12, Rsbn1l, Rsrc2, Rtn4, Ruvbl1, Ruvbl2, S100a10, S100A7, Safb, Safb2, Sar1a, Sar1b, Sarnp, Satb1, Scyl2, Sdcbp, Sec16a, Sec31a, Septin2, Septin7, Septin8, Septin9, Set,
Sf3b1, Sf3b2, Sf3b3, Sf3b4, Sf3b6, Sfpq, Shoc2, Skp1, Rfc1, Smarca1, Smarca4, Smarcc2, Sncg, Snd1, Snrpa, Snrpa1, Snrpd1, Snrpd2, Snrpd3, Snrpe, Snrpg, Snrpn, Snu13, Spag5, Specc1l,
Sptan1, Sptbn1, Sqstm1, Srp14, Srp19, Srp54a, Srp68, Srp72, Srrm2, Srsf7, Stip1, Sub1, SUMO4, Svil, Syap1, Sympk, Syncrip, Taf15, Tagln2, Tagln3, Tardbp, Tcerg1, Tcof1, Tcp1, Tfrc,
Timm44, Tjp2, Tkfc, Tkt, Tln1, Tmf1, Tmod3, Tmpo, Top1, Top2a, Top2b, Tox4, Tpd52l2, Tpi1, Tpm1, Tpm3, Tpm4, Tpt1, Trim28, Trip11, Trps1, Tsen34, Tsen54, Tuba1b, TUBA3E,
Tubb4a, Tubb4b, Tubb6, Txn1, U2af1, U2af2, Uaca, Uba1, Ubap2l, Ube2n, Ubp1, Ufd1, Vars1, Vat1, Vcp, Vim, Vps13c, Vps35, Vrk1, Wtap, Xrcc5, Xrcc6, Ybx1, Ykt6, Ylpm1,
Ythdf3, Ywhab, Ywhae, Ywhag, Ywhaq, Ywhaz
